Organism: Homo sapiens
Source: ChEA3 tissue library, urinary
Content: genes co-expressed with the factor in samples of this tissue

Co-expressed genes (300):
RWDD3, ORMDL1, CRIPT, COA5, MRPS14, DNAJC19, LAMTOR3, SYF2, RP11-452N17.1, C1D, CMC1, NDUFB5, CFAP36, MRPL1, KGD4, SMIM20, DYNLT2B, ARLN, MORN2, C1orf56, C1orf54, WDSUB1, UNC50, COMMD8, AC093142.2,
KRCC1, TTC32, IFTAP, TRAM1L1, PPCS, KCNMB2, RPL10AP6, RP11-203F10.6, NAP1L5, SLC30A9, SCOC, PYURF, CRBN, SNHG33, CALM2, METTL18, SPAG16, SPDYA, COXFA4, COX7A2L, CISD2, ZMYND12, FTH1P10, MFF, RPL21P28,
ANAPC13, RCHY1, ODR4, RP4-798A17.5, NFU1, UBXN4, TMEM207, TPRKB, PJVK, CCDC121, IER3IP1, OCIAD1, AASDH, COMMD6, SPCS2, SNX4, IFT57, AXDND1, C2orf76, PREPL, MDH1B, MBD4, C1orf50, DPY30, TNNI1,
MTX2, LAPTM4A, LIAS, HMGB1P31, AC009961.2, LRRFIP1P1, TRMT13, SNHG28, SERF1A, EFCAB7, UBA5, FTOP1, SELENOK, CIMAP3, RP11-115M14.1, MPC2, UFSP2, MICOS10, DEMA1, PPIG, NIT2, HIBCH, MRPL33, RABL3, OSCP1,
PDCD10, HMGN3, PEX11B, MRFAP1L1, MSTN, RP5-1056L3.3, EXTL2, AC007906.1, SCP2, EPCAM, HSPE1, PHOSPHO2, ARL14EP, RPL21P23, ANAPC10, SVBP, PIGC, MOB1B, FKBP7, TRMT10A, LRRIQ3, LYPLAL1, AIMP1, GMNC, RXFP1,
MYOZ2, STAM2, LRRC39, ISCA1, TIGD4, ENAM, NDUFB3, RP11-420C9.1, AC006994.3, EAF2, MPHOSPH10, NDUFA5, RP11-157F20.1, GMCL1P2, RPL6P8, SGCB, CETN4P, SUMO1, BORCS7, LYG2, AC068724.1, MYNN, GRAMD1C, PTGES3P2, PNRC2,
RP11-488L18.6, PIGF, RP5-837I24.5, EIF2S2P2, CAMTA1, TMBIM4, RP11-102M11.1, NPY5R, KIFAP3, RP11-211A18.2, AC066615.1, RP11-731J8.1, DIRAS3, RPS7P15, RPL21P32, AC010733.5, PTH2R, RP11-231E6.3, ZBBX, NKIRAS1, AC016894.1, KLHDC9, HELQ, RP1-206D15.5, MAP10,
MRPL47, RP11-453E17.4, RPL14P3, MTND5P16, AC006335.11, HMGN1P8, RPL7P7, HTR1F, AC016577.1, TSGA10, TAFA1, DUTP1, RP11-142L1.3, RP11-568K15.2, MTATP8P1, STXBP3, RP4-657E11.10, CFAP57, LRRC66, ABCG5, BMPR1B, PDCL3P4, RP11-588L15.1, NEK11, CIR1P2,
AC019070.1, POLR3GL, GTF2A1L, CDKL2, ELOCP19, FCF1P2, RP4-700A9.1, OXSM, MTCO1P46, CRYGS, CENPS, MAGEF1, C3orf49, GNPDA2, ACADM, RP11-20I20.1, HNRNPDLP2, RP11-382D8.3, RPS15AP10, VPS26AP1, SERBP1P5, TMPRSS11CP, RP11-271C24.3, MTND2P23, AC074367.1,
AC008074.5, SULT1C4, AC069063.2, RP11-390G14.1, RP11-580P21.1, RWDD4, RP11-739N20.3, CYP20A1, RP11-341N2.5, TCAIM, METTL5, HSPA8P19, FAM218A, DNALI1, NDUFB4P1, GDI2P2, RP11-4K3__A.3, GAPDHP27, RP11-311B14.1, CEP63, GCSH, PRSS42P, MTND4P23, MTND2P14, AC108868.3,
MTND5P25, COX6C, CBX5P1, CATSPERT, EIF1B, AC140076.1, TBCAP3, A4GNT, ARFIP1, FCF1P7, RP11-359I18.1, RP11-392O18.2, VPS26BP1, RP4-635A23.4, RP11-562I5.1, KCNIP4, SELENOF, MTAPP2, RP11-55C6.1, RP11-529H22.1, AC079922.2, EEF1B2P7, TAF13, PABPC1P7, HSPE1P13,
CIRSR, SETP12, RPS3AP12, TXNP6, AC018892.3, RNF7, ATP6V1C2, YBX1P3, EPM2AIP1, PLSCR2, LSM6, RNPC3, LAMTOR5P1, MEAF6, RP11-334A14.2, TCEAL7, HOXD8, GS1-304P7.2, PTGER3, RMDN2, CBR4, ZNF502, CTBS, RPL21P40, AC006994.1

Transcription factor: FAM200B (zinc finger BED-type containing 11)
